Organism: Drosophila melanogaster
Source: FlyBase phenotype annotations (phenotypic class, or the anatomical structure affected) (part 2 of 2)
Aspect: phenotypic class

Genes whose perturbation gives this phenotype, continued:
- nAChRalpha2: nAChRα2<KO.dsRed+> (adult stage) PMID:35575460
- nAChRalpha3: nAChRα3<KO.dsRed+> (adult stage) PMID:35575460
- nAChRalpha6: nAChRα6<KO.dsRed+> (adult stage) PMID:35575460; nAChRα6<MB06675> (adult stage) PMID:26954609
- nAChRbeta1: nAChRβ1<Δex5> (adult stage) PMID:34849910; nAChRβ1<Δex5> (larval stage) PMID:34849910; nAChRβ1<R81T> (larval stage, recessive) PMID:32510730; 2 more
- nan: nan<36a> (larval stage) PMID:20685989; nan<36a> (adult stage) PMID:26028119; nan<36a> (adult stage) PMID:19666538
- nau: nau<armGFP> (larval stage) PMID:17376873
- Ncc69: Ncc69<r2> (adult stage) PMID:35303418
- Ndg: Ndg<Δ1.4> (third instar larval stage) PMID:30567930; Ndg<Δ1.4> (first instar larval stage) PMID:30567930; Ndg<Δ0.4> (third instar larval stage) PMID:30567930
- neb: neb<k06334> (adult stage) PMID:9152020
- nemy: nemy<P153> (male) PMID:12149133
- Neto: Neto<204> (larval stage) PMID:25905467; Neto<203> (larval stage) PMID:25905467; Neto<204> (adult stage) PMID:25905467; 1 more
- neur: neur<BG02542> PMID:18562639; neur<BG02587> PMID:18562639
- NimB4 (Nimrod B4): NimB4<sk2> (third instar larval stage) PMID:34370384; NimB4<sk2> (adult stage) PMID:34370384
- Nin: Nin<null.R> (larval stage) PMID:30626718
- ninaE: ninaE<17> PMID:11763960; ninaE<17> PMID:16111941
- Nlg2: Nlg2<KO17> (adult stage) PMID:23792025; Nlg2<KO70> PMID:21228178; Nlg2<KO17> PMID:21228178
- Nlg3: Nlg3<KO127> (third instar larval stage) PMID:25228693; Nlg3<KO88> (third instar larval stage) PMID:25228693; Nlg3<KO127> (adult stage, recessive) PMID:29107812; 4 more
- Nlg4 (Neuroligin 4): Nlg4<KO10> (third instar larval stage) PMID:28912273
- nob: nob<KS49> (recessive) PMID:1460532; nob<KS49> PMID:10573866
- nolo: nolo<Δ4-12> (larval stage) PMID:24859129
- nompA: nompA<2> (recessive) PMID:10934246; nompA<1> (recessive) PMID:10934246
- nompB: nompB<1> (recessive) PMID:10934246; nompB<3> (recessive) PMID:10934246; nompB<2> (recessive) PMID:10934246
- nompC: nompC<a1> (recessive) PMID:10934246; nompC<2> (larval stage) PMID:20696376; nompC<3> (larval stage) PMID:20696376; 1 more
- nompE: nompE<1> (recessive) PMID:10934246
- nompF: nompF<1> (recessive) PMID:10934246
- nompI: nompI<1> (recessive) PMID:10934246
- nompJ: nompJ<1> (recessive) PMID:10934246
- norpA: norpA<EE5> PMID:17151232; norpA<unspecified> PMID:16111941
- Nos (Nitric oxide synthase): Nos<MB04018> (adult stage) PMID:26954609
- Npc1a (Niemann-Pick type C-1a): Npc1a<1> (adult stage) PMID:18579730
- Nprl2: Nprl2<1> (adult stage) PMID:27672113
- Nrg: Nrg<849> (larval stage, recessive) PMID:10876652
- Nrk: Nrk<k14301> (dominant, temperature conditional) PMID:21256839
- Nrx-1: Nrx-1<Δ83> (late third instar larval stage) PMID:19379781
- Nuak: Nuak<17289> (third instar larval stage) PMID:32320396
- Nup188: Nup188<10B> (adult stage) PMID:32275884
- Oatp30B: Oatp30B<Δ2-14> (larval stage) PMID:24859129
- Obp59a: Obp59a<1> (adult stage) PMID:30230472; Obp59a<2> (adult stage) PMID:30230472
- oc: oc<1> PMID:10573866
- Oct-TyrR: Oct-TyrR<hono> (larval stage) PMID:22627970
- Octalpha2R: Octα2R<f03483> (adult stage) PMID:35411674
- Octbeta1R: Octβ1R<1> (third instar larval stage) PMID:22553037
- Octbeta2R: Octβ2R<f05679> (third instar larval stage) PMID:22553037
- Odc1: Odc1<MI10996> (larval stage) PMID:34517941
- Oli: Oli<Δ9> (wandering third instar larval stage) PMID:22796650; Oli<Δ9> (adult stage) PMID:22796650
- or (orange): or<49h> PMID:10954086
- orb2: orb2<c06090> (adult stage) PMID:21900268; orb2<e01925> (adult stage) PMID:21900268
- Orc3: Orc3<vr6.6> (recessive) PMID:10402193; Orc3<lE49> (recessive) PMID:10402193; Orc3<lE344> (recessive) PMID:10402193
- Orco: Orco<2> PMID:17151232; Orco<2> (larval stage) PMID:25959970
- Osi6: Osi6<DSRed-KO> (adult stage, dominant) PMID:31006566
- Osi7: Osi7<DSRed-KO> (adult stage, dominant) PMID:31006566
- p38b: p38b<Δ45> PMID:22014527
- pAbp: pAbp<k10109> (heat sensitive) PMID:12878696
- Pabp2: Pabp2<55> (larval stage) PMID:26130692
- pain: pain<EP2451> (adult stage) PMID:19666538; pain<GAL4> (adult stage) PMID:19666538; pain<pf> (third instar larval stage) PMID:25456135; 2 more
- PAPLA1: PAPLA1<KO> (adult stage) PMID:25002678; PAPLA1<1> (adult stage) PMID:28422159; PAPLA1<2> (adult stage) PMID:28422159
- para: para<Shu> (adult stage, male) PMID:27844061; para<Shu> (adult stage, dominant, female, conditional) PMID:27844061; para<DS.S1231R> (adult stage, dominant, heat sensitive) PMID:27844061; 3 more
- park: park<1> PMID:16002472; park<25> (adult stage, dominant) PMID:29497364; park<25> PMID:19282869; 28 more
- Pdcd4: Pdcd4<BG00495> PMID:20686706
- Pdf: Pdf<01> (adult stage) PMID:16242402
- Pdfr (Pigment-dispersing factor receptor): Pdfr<EY11851> (adult stage) PMID:16242402
- pdm3: pdm3<f00828> (adult stage) PMID:18614681; pdm3<f00828> PMID:22190420
- Pen: Pen<mbmB> (female limited) PMID:19145515
- per: per<01> (adult stage, recessive) PMID:20157575
- Pex1: Pex1<s4868> (larval stage, recessive) PMID:21669930
- Pex16: Pex16<1> (adult stage) PMID:21826223
- Pex19: Pex19<ΔF7> (adult stage) PMID:29282281
- Pex5: Pex5<MI06050> (adult stage) PMID:30389805
- Pgam5: Pgam5<1> (adult stage) PMID:22347370
- Pgi: Pgi<Tag:HA> (adult stage, dominant, progressive) PMID:29809154; Pgi<EY09730> (adult stage) PMID:24882066
- Pgk: Pgk<nubian> PMID:15140922
- Pink1 (PTEN-induced putative kinase 1): Pink1<B9> (adult stage, recessive) PMID:19684592; Pink1<5> (larval stage) PMID:29456190; Pink1<B9> (progressive) PMID:21151955; 30 more
- pk: pk<pk-sple-13> (adult stage, recessive) PMID:23695893
- Pkg21D: Pkg21D<MB04805> (adult stage) PMID:26954609
- pky: pky<loc> (larval stage, recessive) PMID:11342381
- ple: ple<ts1> (heat sensitive) PMID:12036114
- Pmm2: Pmm2<FS2> (first instar larval stage) PMID:26940433
- PolE1 (DNA polymerase epsilon subunit 1): PolE1<pl10R> (recessive, third instar larval stage) PMID:21898761
- PolG1 (DNA polymerase gamma subunit 1): PolG1<unspecified> (larval stage) PMID:10471707; PolG1<3> (larval stage, recessive) PMID:10581287; PolG1<9> (larval stage, recessive) PMID:10581287
- porin (porin): porin<k08405> (recessive) PMID:12207222; porin<k05123> (recessive) PMID:12207222; porin<A2> (adult stage) PMID:20949033; 1 more
- POSH: POSH<74> (third instar larval stage) PMID:29432529; POSH<k15815> (dominant, temperature conditional) PMID:21256839
- Pp2B-14D: Pp2B-14D<KO> PMID:21900555
- Ppat-Dpck (Bifunctional Phosphopantetheine adenylyltransferase - Dephospho-CoA kinase): Ppat-Dpck<43> (adult stage) PMID:18407920; Ppat-Dpck<43> (larval stage)
- Ppcs: Ppcs<1> (adult stage) PMID:18407920
- ppk: ppk<RNAi.cAa> PMID:12956960; ppk<ESB> (third instar larval stage) PMID:23033486; ppk<Δ16> (recessive, third instar larval stage) PMID:25456135
- ppk23: ppk23<Δ8.284> (larval stage, recessive) PMID:25497433
- ppk26: ppk26<Δ29> (recessive, third instar larval stage) PMID:25456135
- ppk29: ppk29<f06838> (larval stage, heat sensitive) PMID:24642409; ppk29<Δ> (larval stage, recessive) PMID:25497433
- ppk30: ppk30<MI10852> (third instar larval stage) PMID:30675754
- Ppt1 (Palmitoyl-protein thioesterase 1): Ppt1<S77F> PMID:24091420; Ppt1<A179T> PMID:24091420
- pros: pros<V24> (larval stage) PMID:12605454; pros<V78> (larval stage) PMID:12605454; pros<V8> (larval stage) PMID:12605454; 3 more
- Prosap: Prosap<8k> (adult stage) PMID:29074576; Prosap<749> (adult stage) PMID:29074576
- Prp16: Prp16<BG02128> (adult stage, male limited) PMID:20686706
- psq: psq<BG01031> (adult stage, female limited) PMID:20686706
- Pu: Pu<Z22> (adult stage, dominant) PMID:25887123
- puc: puc<E69> (day 40 of adulthood, dominant) PMID:25474322
- pum: pum<bem> (semidominant) PMID:8592271
- puml: puml<1> (adult stage) PMID:31164391
- Pus7: Pus7<fs> (adult stage) PMID:30526862
- pyx: pyx<3> (adult stage) PMID:19666538
- pzg: pzg<66> (larval stage) PMID:21385730
- Pzl: Pzl<KO> (larval stage) PMID:30726723
- Rab5 (Rab5): Rab5<k08232> (larval stage) PMID:12743108
- Rac2: Rac2<Δ> (male limited) PMID:24488496; Rac2<DG19808> (male limited) PMID:24488496
- Rack1: Rack1<EY00128> (dominant, temperature conditional) PMID:21256839
- RanBPM: RanBPM<k05201> (third instar larval stage) PMID:20498842; RanBPM<ts7> (third instar larval stage) PMID:20498842
- Rbp: Rbp<STOP3> (larval stage) PMID:22174254; Rbp<STOP1> (larval stage) PMID:22174254; Rbp<STOP2> (larval stage) PMID:22174254
- Rbp9: Rbp9<P2690> (adult stage, progressive) PMID:20069381
- Rbpn-5 (Rabaptin-5): Rbpn-5<EY21320> (adult stage, male) PMID:32989326
- ReepA: ReepA<541> (adult stage) PMID:31803000
- ref(2)P: ref(2)P<od2> (adult stage, progressive) PMID:24157867; ref(2)P<od3> (adult stage, progressive) PMID:24157867
- Rel: Rel<E20> (adult stage, dominant) PMID:32060339; Rel<E20> (adult stage) PMID:32060339
- rempA: rempA<1> (recessive) PMID:10934246
- rempD: rempD<1> (recessive) PMID:10934246
- Ret: Ret<LM2> (larval stage) PMID:29361562; Ret<LM1> (larval stage) PMID:29361562; Ret<LM3> (larval stage) PMID:29361562
- rg: rg<γ5> (third instar larval stage) PMID:26100104; rg<γ11> (third instar larval stage) PMID:26100104; rg<γ9> (third instar larval stage) PMID:26100104; 3 more
- RhoGEF64C: RhoGEF64C<BG00336> (adult stage, male limited) PMID:20686706
- rn: rn<13-1> (recessive)
- robl: robl<Z> (larval stage) PMID:10402468
- robo1: robo1<2> (dominant, temperature conditional) PMID:21256839
- Root: Root<66> (adult stage) PMID:26483560
- rpr: rpr<UAS.C> (conditional) PMID:20156206
- RpS3: RpS3<2> (adult stage, dominant, progressive) PMID:30947023; RpS3<1> (adult stage, dominant, progressive) PMID:30947023
- rumpel: rumpel<C40> (third instar larval stage, heat sensitive) PMID:34897385
- rut: Adcy1<MB769> (drug conditional) PMID:12486199
- rux (roughex): rux<unspecified> PMID:7646889
- RyR: RyR<16> (larval stage) PMID:14732716; RyR<16> PMID:21389082
- sals: sals<f07849> (embryonic stage) PMID:18061565
- Sap-r: Sap-r<2.2> (adult stage, dominant, progressive) PMID:28389479
- sbb: sbb<EP328> (third instar larval stage) PMID:15344921; sbb<04440> (third instar larval stage) PMID:15344921; sbb<EP328> (larval stage, recessive) PMID:10880478; 8 more
- Scamp: Scamp<50B> PMID:25478561; Scamp<63A> PMID:25478561
- scat (scattered): scat<Δ244> (adult stage, female, progressive) PMID:34712272; scat<Δ312> (adult stage, female, progressive) PMID:34712272
- SCCRO: SCCRO<J34> (adult stage) PMID:26792857
- Sce: Sce<c244> PMID:31113955
- Scgdelta (Sarcoglycan delta): Scgδ<840> (adult stage) PMID:21138941
- Scsalpha1: Scsα1<GS16269> (adult stage) PMID:28017724; Scsα1<KO> (adult stage) PMID:28017724
- Sdhaf3: Sdhaf3<null> (progressive) PMID:24954417
- SdhB: SdhB<EY12081> (adult stage) PMID:17056719
- sdk: sdk<MB05054> (adult stage) PMID:29361567
- sei: sei<HP21840> (larval stage) PMID:31393878; sei<HP21840> (larval stage, heat sensitive) PMID:24642409
- sesB: sesB<1> PMID:16421301
- sff: sff<B22> (adult stage, recessive) PMID:21205799
- sgg: sgg<1> (third instar larval stage) PMID:22992470; sgg<isoA> (adult stage, progressive) PMID:32760087
- sgll: sgll<95> (adult stage, nutrition conditional) PMID:31261385
- Sh: Sh<5> (adult stage, female, conditional) PMID:27844061; Sh<7> PMID:15728380; Sh<unspecified> (larval stage) PMID:16763031; 1 more
- SH3PX1: SH3PX1<C1> (recessive, third instar larval stage) PMID:30518551
- Shab: Shab<unspecified> (larval stage) PMID:16763031
- shi: shi<1> PMID:26341658
- shop: shop<C15> (third instar larval stage) PMID:30158546
- shu: shu<1> (adult stage)
- SiaT (Sialyltransferase): Siat<S23> (larval stage) PMID:20445073
- sif: sif<98.1> (recessive) PMID:8999801; sif<ES11> (recessive) PMID:10976048
- Sin3A: Sin3A<08269> (chemical conditional) PMID:23623990
- Sirt1: Sirt1<2A-7-11> (adult stage, progressive) PMID:22378780
- Sirt2: Sirt2<5B-2-35> PMID:32589908
- Sirt4: Sirt4<white+1> PMID:29378963; Sirt4<white+1> (adult stage, progressive) PMID:29872013
- Sirt6: Sirt6<bck-L1> (adult stage, progressive) PMID:35233942; Sirt6<bck-L2> (adult stage, progressive) PMID:35233942
- SK: SK<Δ> (larval stage, semidominant) PMID:30231996
- slgA: slgA<1> PMID:3104567
- slmo: slmo<Δ69m1> (first instar larval stage) PMID:14673704
- slo: slo<1> (adult stage) PMID:31438578; slo<4> (adult stage) PMID:25967280
- sls: sls<B170> (embryonic stage, recessive) PMID:10934048; sls<B247> (embryonic stage, recessive) PMID:10934048; sls<C872> (embryonic stage, recessive) PMID:10934048; 5 more
- SmB: SmB<MI07584-GFSTF.0> (adult stage, recessive) PMID:31597093
- smet: smet<unspecified> PMID:14673076
- Smn: Smn<B> (larval stage) PMID:18923150; Smn<X7> (third instar larval stage) PMID:23063130; Smn<73Ao> (larval stage) PMID:18923150; 7 more
- Sms: Sms<e00382> (adult stage) PMID:29097652
- sni: sni<1> (adult stage) PMID:15120069; sni<1> (adult stage) PMID:22227001
- snRNA:U12: snRNA:U12<Δ> (larval stage) PMID:33154379
- snRNA:U6atac: snRNA:U6atac<Δ> (larval stage) PMID:33154379
- Sod2: Sod2<n283> (adult stage) PMID:19148770
- Sox15: Sox15<4AA> (adult stage) PMID:19232522
- SP2353: SP2353<MB00605> (dominant, temperature conditional) PMID:21256839
- spas: spas<5.75> (adult stage) PMID:20154342; spas<5.75> PMID:15562320
- Spg7: Spg7<del> (adult stage, progressive) PMID:29467464
- spin (spinster): spin<Δ2b> (recessive) PMID:15998804; spin<1> PMID:11340170
- sra: sra<KO> PMID:21900555; sra<1> (third instar larval stage) PMID:24086147
- srl: srl<KG08646> (adult stage) PMID:28407521
- Srpk79D (Serine-arginine protein kinase at 79D): Srpk79D<VN100> (recessive) PMID:19851455; Srpk79D<P1> (recessive) PMID:19851455
- Srrm234: Srrm234<eMIC-> (larval stage, recessive) PMID:35089784; Srrm234<eMIC-> (adult stage, recessive) PMID:35089784
- st: st<1> (adult stage, progressive) PMID:30154211
- Stacl: Stacl<ΔSH3.2> (recessive, third instar larval stage) PMID:33168737; Stacl<LA00216> (recessive, third instar larval stage) PMID:33168737; Stacl<ΔSH3.1> (recessive, third instar larval stage) PMID:33168737
- stai: stai<KO> PMID:22808215
- Sting: Sting<ΔRG5> (adult stage) PMID:32060339
- stj: stj<k10814> (adult stage, recessive) PMID:18171920
- stmA: stmA<1> (adult stage) PMID:11910128; stmA<p1> (adult stage) PMID:11910128; stmA<p4> (adult stage) PMID:11910128; 1 more
- stnA: stnA<1> PMID:3104567; stnA<6> (heat sensitive) PMID:3104567; stnA<7> (heat sensitive) PMID:3104567
- STUB1: STUB1<II> (adult stage) PMID:28778978; STUB1<I> (adult stage) PMID:28778978
- sturkopf: sturkopf<35.7> (adult stage, conditional) PMID:30917324
- stv: stv<1> (dominant) PMID:20060297
- Su(z)2: Su(z)2<handC-GFP1.1> (adult stage, recessive) PMID:25714570
- sub: sub<Dub> (adult stage) PMID:8005447
- Svip: Svip<KO> (adult stage, progressive) PMID:33479240
- sws: sws<5> (adult stage, progressive) PMID:26671664; sws<1> (adult stage, progressive) PMID:31780887; sws<olfE-x26> (larval stage) PMID:32989326
- sxc: sxc<R313P> (adult stage, dominant) PMID:35500025
- Syn: Syn<97> PMID:15255973
- Syn2: Syn2<37> (adult stage) PMID:20632467
- Synj: Synj<1> (larval stage, recessive) PMID:14622578; Synj<2> (larval stage, recessive) PMID:14622578
- Tace: Tace<KO> (adult stage) PMID:29107812
- tai: tai<BG01746> (adult stage) PMID:22530061
- tay: tay<1> PMID:18446784
- Taz: Taz<Δ883> (adult stage) PMID:29405656; Taz<Δ883> (adult stage) PMID:16855048; Taz<Δ883> PMID:19700766; 2 more
- TBC1D23: TBC1D23<KO> (adult stage) PMID:31242864
- TBC1d7: TBC1d7<KO> (adult stage) PMID:29187524
- Tbh: Tbh<nM18> (larval stage, recessive) PMID:22627970; Tbh<nM18> (larval stage) PMID:17638385; Tbh<nM18> PMID:16452672; 1 more
- Tbp: Tbp<sI10> (adult stage, dominant) PMID:25104854
- TBPH: TBPH<KO.hTARDBP.G294A.DsR+> (adult stage, progressive) PMID:28686708; TBPH<KO.hTARDBP.M337V.DsR+> (adult stage, progressive) PMID:28686708; TBPH<Δ23> (adult stage, dominant, progressive) PMID:28625517; 16 more
- Tdc2: Tdc2<RO54> (adult stage, semidominant) PMID:17638385; Tdc2<RO54> (dominant, larval stage) PMID:22627970
- tefu: tefu<atm-8> (adult stage, dominant, conditional) PMID:22355133; tefu<atm-8> (adult stage) PMID:23502677
- Ten-a: Ten-a<cbd-KS96> (larval stage, recessive) PMID:10876652
- TER94: TER94<R152C.sfGFP> (adult stage, male limited, progressive) PMID:34160014; TER94<A436S.sfGFP> (adult stage, male limited, progressive) PMID:34160014; TER94<T259A.sfGFP> (adult stage, male limited, progressive) PMID:34160014; 9 more
- Tet (Ten-Eleven Translocation (TET) family protein): Tet<MI04973-TG4.0> (adult stage) PMID:35396259
- tilB: tilB<1> PMID:14673076; tilB<2> PMID:14673076
- Timp: Timp<S1> (third instar larval stage) PMID:28576972
- Tmc: Tmc<Gal4> (larval stage) PMID:27298354
- Tmx3: Tmx3<MB04280> (adult stage) PMID:26954609
- tn: tn<ΔA> (third instar larval stage) PMID:27430166
- Torsin: Torsin<KO78> (adult stage) PMID:22022556; Torsin<KO13> (adult stage) PMID:22022556; Torsin<KO13> (adult stage) PMID:25887123; 2 more
- Tpi (Triose phosphate isomerase): Tpi<wstd-1> (adult stage, progressive, heat sensitive) PMID:17008404; Tpi<sgk-1>; Tpi<Tag:HA> (adult stage, dominant, progressive) PMID:29809154
- Trap1: Trap1<Δ4> (progressive) PMID:25265088; Trap1<Δ4> (adult stage, semidominant) PMID:34769067; Trap1<4> (adult stage, progressive) PMID:23328674
- Trim9: Trim9<91> (third instar larval stage) PMID:22084112
- trio (trio): trio<MB09917> (adult stage) PMID:26954609
- Trm7-32: Trm7-32<K28A> (adult stage) PMID:31943105
- Trm7-34: Trm7-34<e02001> (adult stage) PMID:31943105
- tRNA:Ser-TGA-1-1: tRNA:Ser-TGA-1-1<UGG.G26A> (adult stage) PMID:35143655
- TrpA1: TrpA1<UAS.(B).cKa> (larval stage, heat sensitive) PMID:27749829
- Trpgamma: Trpγ<G4> (adult stage) PMID:26028119; Trpγ<1> (adult stage) PMID:26028119
- Trpml: Trpml<1> (adult stage) PMID:19041749
- Trx2: Trx2<T1> (adult stage, progressive) PMID:20600005
- Tsen54: Tsen54<MI03405> (third instar larval stage) PMID:35132432
- Tsp42Ef: Tsp42Ef<BG00864> (adult stage, male limited) PMID:20686706
- Ttc19: Ttc19<f05160> PMID:21278747
- ttv: ttv<00681b> (pupal stage) PMID:19571145
- tutl: tutl<4> (larval stage, recessive) PMID:11312296; tutl<unspecified> (larval stage, recessive) PMID:11312296
- tw (twisted): tw<unspecified> (adult stage, recessive) PMID:20644630
- twy: twy<m2> (larval stage, recessive) PMID:34357392; twy<NPΔ120> (larval stage, recessive) PMID:34357392; twy<NPΔ25> (larval stage, recessive) PMID:34357392; 1 more
- Uba1: Uba1<B1> PMID:23382794
- Ube3a: Ube3a<15B> PMID:21147225; Ube3a<15B> (adult stage) PMID:18701717
- unc: unc<25> (recessive) PMID:10934246
- unc-104: unc-104<bris> (larval stage) PMID:23770702
- unc-13 (unc-13): unc-13<P84200> (adult stage, chemical conditional) PMID:29911175
- unc-4: unc-4<null> (somatic clone) PMID:32216875; unc-4<DBD> (adult stage) PMID:32216875
- unc79: unc79<f03453> PMID:17350263
- uncl (uncoordinated-like): uncl<unspecified> (recessive) PMID:10934246
- up: up<101> PMID:11359941; up<CD70> (adult stage) PMID:32024695
- VAChT: VAChT<Y49N> (larval stage) PMID:30204788
- vacu: vacu<ND12> PMID:12136022
- Vav (Vav guanine nucleotide exchange factor): Vav<1> (pupal stage) PMID:20147552; Vav<2> (pupal stage) PMID:20147552; Vav<3> (pupal stage) PMID:20147552; 3 more
- vimar: vimar<EY09646> (dominant, temperature conditional) PMID:21256839
- vkg: vkg<k16721> PMID:8725239; vkg<k13802> PMID:8725239
- Vmat: Vmat<SH0459> (adult stage) PMID:19033154; Vmat<SH0459> (larval stage) PMID:19033154
- Vps13 (Vacuolar protein sorting 13): Vps13<c03628> (adult stage, progressive, recessive) PMID:28107480
- Vps29: Vps29<1> (adult stage, progressive) PMID:32286230
- Vps35: Vps35<MH20> (dominant, third instar larval stage) PMID:28482024
- vto (vertigo): vto<1> PMID:16111941; vto<1> (recessive)
- vtw: vtw<1> (recessive) PMID:410901; vtw<2> (recessive) PMID:410901
- w: w<1118> (adult stage, progressive) PMID:29354028; w<1118> PMID:17151232
- wake: wake<32-1> (adult stage) PMID:26131556; wake<42-2> (adult stage) PMID:26131556; wake<27-1> (adult stage) PMID:26131556; 3 more
- Wdr92: Wdr92<X2> (adult stage, recessive) PMID:29743191
- wfs1: wfs1<MI14041> (adult stage, progressive) PMID:29357349; wfs1<LL07290> (adult stage, dominant, progressive) PMID:29357349
- wun: wun<EY11935> PMID:23154413
- wupA: wupA<hdp-2> PMID:11359941; wupA<hdp-2> PMID:12750333; wupA<hdp-2> (recessive) PMID:410901; 2 more
- YME1L: YME1L<del> (progressive) PMID:26160069
- Ythdc1: Ythdc1<ΔN> (adult stage) PMID:27919077
- Zasp52: Zasp52<Δ> (adult stage) PMID:24846727

Further genes annotated to more specific terms (190):
AdamTS-A, aln, ana1, ana3, ap, Aprt, asl, Atg8a, ato, aux, Bcat, BckdhA, BckdhB, BicD, Calx, Ccdc114, CCHa1, Cep89, CG10984, CG11109, CG1113, CG11791, CG14435, CG18135, CG2017,
CG2076, CG31743, CG33143, CG3740, CG42699, CG42795, CG44249, CG46280, CG6040, CG7156, CG8176, Chpf, Chsy, CkIIalpha, CkIIbeta, Clk, cmb, comm, Coq2, CrebB, Creld, Crtc, cry, Csgalnact, Csp,
cwo, cyc, Dad, daw, DCAF12, dco, DCX-EMAP, Dh44-R1, dila, Dld, dlg1, dnc, dock, drl, dysc, DZIP1, e, Eb1, Echs1, ex, Fas2, fh, Gale, Girdin, grdf,
grunt, H, Hand, Hel89B, Hip14, Hk, Hmgcr, hop, Hr51, Hsp83, Ih, Incenp, insc, Irk1, jeb, jet, Kap3, Kdm5, Keap1, Klp64D, Kmn1, l(1)adl1, Lk, Lkr, Lsm12a,
mAcon1, mbt, mir-276a, mir-2b-1, muc, Mul1, nab, Nazo, Nf1, NKAIN, nocte, Nsun2, nSyb, ntc, Obp56h, Pak, PheRS-m, Pka-C1, Pka-C3, Pka-R2, Plp, pn, poe, ppk19, psi2,
pygo, qless, qsm, qvr, Rab39, Rcd4, Rh7, rhea, rho-7, S6kII, SAK, Sas-6, scrt, SERCA, shakA, shakB, sina, sl, sloth1, sloth2, slow, smid, sn, snRNA:U1:21D, snRNA:U1:82Eb,
snRNA:U1:95Ca, snRNA:U1:95Cb, snRNA:U1:95Cc, spd-2, sps, spz, stld, stnB, stum, sv, svp, Syt1, Syx1A, Tango2, tau, Tcr, TfAP-2, tilJ, tim, timeout, tin, TpnC4, TpnC41C, Tre1, Trissin,
TrissinR, Trp1, trsn, tty, tweek, tws, tx, tyf, UGP, Uhg4, Unc-76, vex, vri, Wnt5, Zmynd10

Phenotype: abnormal locomotor behavior
Phenotype that is any abnormality in locomotory behavior (GO:0007626). 'locomotory behavior' is defined as: 'The specific movement from place to place of an organism in response to external or internal stimuli. Locomotion of a whole organism in a manner dependent upon some combination of that organism's internal state and external conditions.'
Identifier: FBcv:0000414
Synonyms: locomotor behavior defective; locomotor behaviour defective
Parent terms: is a abnormal behavior
Child terms with annotated genes: abnormal locomotor rhythm (85); uncoordinated (121); abnormal larval locomotory behavior (26); abnormal adult locomotory behavior (86); increased rate of locomotory behavior (2); decreased rate of locomotory behavior (78)
